# Dermatologic disorders

Organism: Homo sapiens
Source: DisGeNET, all sources
Class: Disease or Syndrome

Score 0.3 or more (75):
GJB3 IL1B TNF IL1A IL6 MMP26 CD44 ERCC2 MTHFR CCL20 CCRL2 KL ALOX12 APBA2 FGFR2 GOLGA4 CXCL2 CXCL3 GSTM1 HSPA1B ID2 IFNA2 IL1R1 IL1RN INPP5A
KCNJ2 GADD45B NDUFB8 NR4A2 OGG1 PDE4B PFKFB3 PRSS8 PTEN PTGS2 PTX3 RFX3 RGS1 ATXN7 CCL4 SFPQ SKIL SOD2 SRP68 SSBP1 TRAPPC10 TNFAIP6 UBE2E1 PIAS1 USO1
IER3 USP13 CD83 GSTO1 MINPP1 AKAP9 ZNF267 N4BP2L2 RUFY3 TNIK ZNF658 TRA2A SOX18 ZFAND6 ZNF331 PELI1 TAF1D MMP21 SGCZ GALNTL5 OR5J2 CCL3L3 PHKG1P2 GOLGA6L7 VN1R31P

Score 0.1 to 0.3 (15):
- FYN (FYN proto-oncogene, Src family tyrosine kinase)
- SCD (stearoyl-CoA desaturase)
- AHR (aryl hydrocarbon receptor)
- ATP2A2 (ATPase sarcoplasmic/endoplasmic reticulum Ca2+ transporting 2)
- COL7A1 (collagen type VII alpha 1 chain)
- COL17A1 (collagen type XVII alpha 1 chain)
- DSG1 (desmoglein 1)
- EPHA5 (EPH receptor A5)
- FLG (filaggrin)
- GJB2 (gap junction protein beta 2)
- IFNG (interferon gamma)
- IL17A (interleukin 17A)
- TYR (tyrosinase)
- ZMPSTE24 (zinc metallopeptidase STE24)
- ZNF827 (zinc finger protein 827)

Score below 0.1, mostly text-mined (526):
CDSN, ATP2C1, IL23A, TRPV3, IL31, KRT14, TRBV20OR9-2, TP53, CAMP, LAMC2, KLK5, NFE2L2, VEGFA, CCL27, IL22, CARD14, AQP3, DSG3, ELN, GABPA, IL4, IL13, KRT5, S100A7, TGFB1,
POSTN, TSLP, IL33, AREG, DST, EGFR, HLA-C, ITGB2, LMNA, KLK7, SPINK5, FERMT1, ADAR, AR, DSP, EGF, F2RL1, GRN, GZMB, HMGB1, IL2, IL7, CXCL10, KRT1, LGALS3,
MIF, PDE4A, PI3, PLEC, MAPK1, SOAT1, UROD, VDR, GJB6, NLRP1, ABCA12, SLC29A3, TRPV4, AAGAB, RNASE7, ANXA1, STS, BRAF, CASP8, CD1A, CD1D, CRK, CRP, MAPK14, CST6,
CCN2, CYP2B6, ECM1, EDN1, FGFR3, FKBP1A, ACKR1, GATA3, GJA1, CXCR3, CXCL1, GTF2H3, HLA-B, HLA-DRB1, HSP90AA1, IL2RA, CXCL8, IL10, IL18, IRF2, ISG20, IVL, KRT17, LAMB3, LORICRIN,
LOX, NME1, PIK3CA, PIK3CB, PIK3CD, PIK3CG, PLG, POMC, PPARA, MAPK8, PRL, PLAAT4, RORA, CCL17, CCL18, CCL22, TRIM21, STAT6, TGM1, TLR2, TSHR, AIMP2, NR1I2, GRAP2, AIM2,
AHSA1, RNF19A, POLDIP2, IL36RN, IL17B, IL20, FOXP3, SLURP1, RHBDF2, ORAI1, IL22RA2, GJB4, AP1S3, VAMAS6, MIR155, MIR17, MIR203A, ACR, ACTB, ACVRL1, ADCYAP1, AGER, AGT, AGTR1, NR0B1,
ALK, ALOX12B, APOB, FAS, FASLG, ABCC6, ATP2A1, BACH1, BCL2, TNFRSF17, BLVRA, BMP6, CA2, CAMK4, CAV1, CBL, CCNH, CD14, MS4A1, CD28, CD86, TNFRSF8, TNFSF8, CD40, CD40LG,
CDC42, CDKN2A, CETN1, CHI3L1, CCR6, CLDN3, CRABP2, CSF3, CYB5A, CYLD, DCN, ACE, DEFB4A, DES, DHCR24, DSC2, DSC3, EIF4EBP1, EPAS1, EPHA4, EPHB2, ERBB2, ERCC3, ESR1, ESR2,
F2R, FCAR, FCGR2A, FCGR2B, FGF7, FH, FKBP1AP1, FKBP1AP2, FKBP1AP3, FKBP1AP4, FLI1, FN1, FOS, FOSB, KDSR, GBA1, GBA1LP, GEM, GFAP, GH1, GLI1, GNAS, CCR10, GPER1, NR3C1,
GTF2H1, GTF2H2, GTF2H4, HLA-G, HMOX1, HOXB4, HSD11B1, HSPA4, TNC, IBD2, ID1, ID4, IFNA1, IFNA13, IGF1, IGHE, IL5, CXCR2, IL13RA1, ITGA1, ITGA3, ITGB1, ITGB4, ITK, JAK2,
JAK3, JUN, JUNB, JUND, KIR3DL1, KLKB1, KNG1, KRAS, KRT6A, KRT9, KRT10, KRT16, LAD1, LAIR1, LAIR2, LAMA3, RPSA, LCN2, LIF, LIMK1, LPA, LRP1, LYZ, MC1R, MCAM,
MCM5, MCM7, MEFV, CXCL9, MITF, KMT2A, NR3C2, MMP9, MMP12, MPO, MVK, MYD88, NBN, NEDD4, NFKBIA, NME2, OLR1, OPRM1, P2RX7, PRKN, PDCD1, ENPP2, PECAM1, SERPINF1, PGM1,
SERPINA1, PLA2G4A, PLAT, PLCD1, PLXNA2, EXOSC10, PPARD, PPARG, MAP2K7, KLK6, PTPN6, PTPRA, RAC1, MOK, RARB, RBP2, REL, RELA, RIEG2, RPE65, RPS19, S100A8, MSMO1, CCL2, CCL5,
CCL11, CCL19, CXCL11, CXCL5, SDC4, CXCL12, SELP, SELPLG, SLC5A2, SMPD1, FSCN1, SOD3, SOX9, SOX10, SPRR1B, SPRR3, SRF, STAT4, STK11, SULT2A1, SYK, SYT1, TAC1, TACR1, TRB,
TGFB2, TGM2, TGM3, TCHH, TLR4, TNFRSF1A, TPMT, TRPM2, TUB, TXK, TXN, TYRP1, UVRAG, VCAM1, VEGFC, VIP, TRPV1, XPA, ZAP70, SHOC2, FGF23, DVL1P1, FZD4, NR0B2, IKBKG,
TP63, SOCS1, MBTPS1, TNFSF14, TNFRSF14, SPHK1, EIF2B5, FCGR2C, OSMR, PTTG1, IL32, TGM5, NTN1, ABCG2, TBPL1, TOX, PCLAF, MVP, TNFSF15, PDZK1IP1, TENM1, TNIP1, YAP1, HOXB13, SEMA4D,
PSORS4, TNFSF13B, EBP, PPP1R13L, MALT1, GADD45G, CKAP4, SLC27A4, IL24, PHB2, CRIPTOP6, SMG1, NCSTN, POFUT1, MORC3, LPAR3, RIGI, LEMD3, IL17RA, PART1, NAT9, SMR3A, EIF2AK1, RABGEF1, APOBEC3C,
TRBV16, TRBV7-9, TRBC1, DCPS, CD274, CYP2S1, IL19, KLK14, NOX4, NTM, SDF4, TLR7, TNFRSF12A, KRT76, POMP, SIRT6, RTRAF, EMCN, CALML5, BCL11A, RIPK4, KRT20, CCHCR1, PARP14, SLC52A1,
NAT10, NUDT15, FBXW7, LRRC59, TRPV6, SAGE1, IL26, CCL28, SPHK2, AKR1B10, CIAPIN1, S100A14, CARD18, HRH4, LGR6, MYG1, NOD2, IFIH1, CARD9, GORASP1, IL25, WNK1, MUL1, USB1, IGFLR1,
POF1B, PPP1R2C, PDCD1LG2, ITIH5, TMX1, DOCK8, HOPX, SPINK7, UCN2, DPP9, DMKN, IL17F, DCD, MRGPRX3, MRGPRX4, SLCO6A1, GPR151, CBLL2, OXER1, CFAP53, BRAT1, GPRC6A, TINCR, MRGPRX1, H19,
BCL9L, CXCL17, S100A7A, ZC3H12D, GSTK1, IGFL1, SASH1, GTF2H5, MIR126, MIR146A, MIR150, MIR205, MIR21, MIR31, MIR9-1, MIR9-3, MIR17HG, VN1R17P, GPR166P, LOC619540, NME1-NME2, CCR2, PSS, SIGLEC14, MIR711,
LINC02605

UMLS: C0037274
